# Primary somatosensory area, mouth, layer 6b

Organism: Mus musculus
Source: Enrichr library Allen Brain Atlas
Set type: genes expressed above or below the brain average in a brain structure
Resource: http://www.brain-map.org/

Up-regulated or higher (301):
Aasdhppt Abcf1 Abi2 Abl1 Acap3 Aco1 Acsl1 Actl6b Actl9 Actn4 Adad1 Adam10 Afap1l1 Akap1 Akap6 Amdhd1 Amigo1 Ap1g1 Apba3 Apol6 Arap2 Arhgap19 Arhgap25 Arhgef2 Arl1
Asah1 Atg16l1 Atxn7l3b Aurka B3galt1 B3galt2 B3gnt2 B4galt6 Bbs1 Bcas2 Bcorl1 Becn1 Bmp3 Bnip3 Bpifb2 Bpnt1 Bsnd Btbd6 C10ORF90 C19ORF10 C5ORF52 C9ORF3 Cacnb4 Camk2g Cask
Casz1 CCL13 CCL21 Cd3d Cdh18 Cdipt Cep250 Cep295 Cetn2 Chac1 Chmp1a Chmp4c Chst9 Chsy3 Clcn1 Clec7a Clspn Cltrn Col19a1 Coq9 Cpt1c Ctnna1 Cwh43 Cxxc5 Ahrr
Cyp1a2 CYP2C9 D130043K22Rik Ddx19b Dhx34 Dkk2 Dkk3 Dlst Dock3 Dolpp1 Dpp9 Dppa5a Drd2 Dstn Dusp3 E2f8 Ece1 Ei24 Eipr1 Eloc Entpd1 Ephb6 Epn2 Evi2b Exoc8
Fasn Fbxl3 Fcer2a Flrt1 Foxo3 Frmd8 Gas2l3 Gask1b Gbp5 Gdf1 Gfra2 Gng12 Grip2 Gripap1 Grm3 Grpr Gtf2h3 Hace1 Hddc3 Hdlbp Hs3st2 Htr2a Ide Igfbp4 Igsf21
Il17ra Impg2 Inf2 Inppl1 Iqgap2 Irf5 Irgq Iws1 Kcnh7 Kcnj6 Kcnq5 Kcnt2 Kctd11 Kdm2a Khdrbs3 Kif5c Klf9 Klk9 Krt80 Lingo3 Lmbrd2 LOC100129361 Lrfn2 Lrrc57 Lrriq1
Marchf5 Melk Mib1 Mmadhc Mmgt1 Mmp17 Mob3c Mocs2 Mri1 Mrpl4 Mrpl44 Mrpl48 Mtpn Myh4 Myl4 Myrip Nanos2 Ndfip2 Ndst1 Ndufaf4 Ndufc2 Npat Npdc1 Npepl1 Nptx1
Nsun7 Olig3 Opn1sw Or10c1 OR51T1 Or56a3 Otos P2rx7 Pak5 Pcdha12 Pclo Pdcd6ip Pde7b Pdpk1 Pex7 Phyh Pir Plekha2 Plekhm1 Plxna2 Pof1b Pou2f2 Ppfia3 Ppid Ppp1ca
Ppp6r1 Prickle1 Prkag1 Prpf4 Psip1 Psmb6 Psme4 Ptgs1 Ptpn7 Pxk Pygl Rab26 Ralbp1 Rapgef1 Rarb Rbm18 Rbsn Rell1 Rgs11 Rmnd1 Rnf130 Rnf24 Rnf8 Rock2 Ropn1l
Rusc2 Samd7 Satb2 Sdk1 Sdk2 Sel1l Septin7 Serinc2 Setd5 Sfrp5 Sgtb Slc10a2 Slc16a3 Slc1a2 Slc22a23 Slc25a13 Slc30a7 Slc35f3 Slc36a1 Slitrk5 Slx4 Smpd1 Spire1 Sptlc3 Srms
Srr Ssbp3 St6galnac6 Stac2 Stim2 Syt12 Syt13 Syt8 Tanc2 Tarbp2 Tax1bp1 Tbc1d24 Tbr1 Tbrg1 Tfec Tle4 Tmeff1 Tmem14a Tmem196 Tmem88 Tnfrsf8 Tnfsf18 Tox3 Tpbg Trhde
Trim26 Trim27 Trim35 Trmt1 Trpm1 Trpm6 Ttc7 Twist1 Ubxn6 Vmp1 Vps41 Vps72 Vps8 Wdr4 Wnt10a Wnt9a Ypel3 Zc3h6 Zdhhc9 Zfp366 Zfp641 Zfp687 Zmat5 ZNF226 ZNF565
Znhit2

Down-regulated or lower (300):
Slc4a1, Hectd3, Aqp4, Tmx1, Cd74, Ankrd6, Dcp1b, OR7C2, Slc25a24, Agtrap, Gfus, Ncf4, Klhl34, Kdm4d, D2hgdh, Mmp15, Ftcd, Myo15a, Col4a5, Nat2, Pcdhb1, Clptm1l, Ppih, Ttr, Rab39a,
Rgs3, Slfnl1, Rsu1, Agxt2, Tmem45b, Castor1, Heatr6, Zbtb41, Slc9a3, Insl5, Gjb5, Cgrrf1, OR11A1, Mrgpre, Dedd2, C1ql2, Clic6, Poc1b, Anxa2, Cblif, C16ORF62, Tfpi, Il4, C2, Plcd1,
Atp13a4, Limd1, Cdc45, Fbxo10, Ctrc, Lrrc3c, Styxl2, Lilrb4a, Wwp2, Msx1, Hdc, Or4k5, Jarid2, Fam124b, Pigc, Ifi35, Prss42, Rhpn1, Mapk12, Ces5a, Kirrel2, Fcf1, Amigo2, Tmprss11d, Mkrn1,
Pts, Masp2, Baiap3, Phox2a, Tec, Gnat1, LOC102723899, Sntb1, C16ORF13, C17ORF74, Rnaseh1, Umod, Rbpms2, Lrrtm2, Zc3hav1, Fancc, Setdb2, C11ORF94, Zfp423, Il17rb, Kif2c, Actr5, Epyc, Ghr, Pde1c,
Smpd2, Cfl2, Rpusd4, Ccne2, Sgcg, Kif6, Birc5, Tmem14c, Fscn3, Krt84, N4bp2, Vwa5a, Mfng, Mfsd2a, Tbc1d25, Apool, Cyp1b1, Mogat1, Prune2, Ttc4, Letmd1, Sft2d2, Arid3a, Fgb, Hmgcs2,
Notch2, Eci1, Slc13a3, Cgnl1, Elof1, Sox13, Crygd, Zfp879, Smad6, Adcy7, Hoxb6, Tespa1, Tex11, Vegfd, Otop3, Nfil3, Zfp263, Tspan8, Zg16, Folr2, Vat1l, Srd5a3, Klk4, Zscan10, Cachd1,
Cdc7, Pdcd1lg2, Pcsk4, Eras, Slc1a6, Gucy2f, Pla2g7, Pappa, Exosc1, Odf4, Tafa4, Lmx1b, Pdcl2, Tat, Adgrv1, P2rx6, Dsp, Ccdc27, Slc17a6, Htr2c, Kcnd3, Mapkap1, Junb, Slc39a12, Myl9,
Il17rc, Spint2, Tmem106c, Fbxl4, Dpyd, Cyp2e1, Rcan3, Tmprss12, Tube1, Izumo3, Ccnd3, Chtf18, Eml3, Glp1r, Chrdl1, Chad, Lhfpl3, Atf3, Spink8, Dctd, Actl7b, Sytl3, Snx22, SLC22A24, Slc2a4,
Osr1, Ahcyl2, Laptm5, Slc1a7, Pafah1b3, Tmigd1, Cct6b, AIM1, Tst, Fbxl13, Ung, Riiad1, Aldh9a1, Slc24a4, Pank2, Cabp4, Cln6, Amn, Tmem176a, Krt81, Hopx, Prrx2, Selenov, Shd, Serping1,
Polk, Chpt1, Snx4, Sparc, Ccrl2, Plek2, Klhdc8b, Gsx2, Peg10, Gli1, Decr1, Higd1a, Usp50, Vav1, Il27ra, Sprr3, Gast, Sall3, Ccdc89, Pla2g12a, C22ORF23, Pik3ap1, Wwtr1, Cyb561d2, Ankk1,
Slc22a12, Nr2e3, Pbxip1, Cd200r1, C1ORF228, Rgr, Arrdc1, Rfx3, Gmps, Ptpn13, Leo1, Cass4, Odf2l, Afm, Pcca, Or4n5, Tmem236, Hormad1, Dpysl3, Sec31b, Tmprss6, LOC730159, Unc13c, Carmil3, Fam170b,
Stat3, Fam89b, Asf1b, Sdc4, Dppa4, Abcb4, Crlf2, SULT1C3, Gabrp, Fuz, Cldn4, Lcn12, Shroom4, Erp27, Matn3, Axin1, Prlr, Alppl2, ZNF627, Txnip, Vpreb3, Cmtm7, Mcm2, Erich6b, Cby3
